Gene set: LN-443
Species: Homo sapiens
Database: Enrichr library DepMap WG CRISPR Screens Broad CellLines 2019
Set type: genes whose CRISPR knockout reduces the fitness of a cancer cell line
Resource: https://depmap.org/

Genes (328):
KIF18B, TADA2B, GTF2H2, RPL22L1, DROSHA, NPIPA5, DPPA5, KIF2C, BCCIP, NFATC2IP, SUCO, POLR1G, RNASEH2A, C17orf58, SEPHS1, SSB, DDN, LARP1, GOLGA6D, ZEB1, EP300, TRNP1, GATAD2A, TRIM49C, UPF3A,
BLTP2, CENPP, UVRAG, RSAD1, CPAMD8, APC, ARPP19, CERS2, ZFP36L1, KPNA6, SNAI2, ITGB5, GPATCH8, GABPB1, IMPDH1, SPRING1, SMUG1, TUBD1, ZNF728, SAP130, TAF5L, SLC4A5, GPI, BTF3, MED31,
CASC3, CEP135, BRD2, PDGFRA, OVOL2, MZF1, PRR12, ACTR3, FIS1, MINDY1, ANKS6, ZBTB39, CWC25, COG7, TAF3, TSSK3, COIL, WDR83, GOLGA8N, C6orf15, HCRTR1, EGLN1, NSRP1, UCHL5, SLC35G6,
KRT17, PTMA, PLEKHN1, UBIAD1, AAAS, MAPKAP1, TWF1, WDR88, RNF123, GOLGA6B, KDSR, PFDN4, FOXL2, PPME1, FAM229A, BRIP1, CS, YPEL1, CDK4, TRMT61A, EAPP, AGBL4, FOSL1, H2BC10, RFFL,
VPS45, HAPLN2, SUPT20H, PPP4R3A, RFC1, ZNHIT1, H3C1, ELMO2, DHX29, HNRNPA2B1, ITGAV, ESPN, NSMCE4A, NPM3, C3orf38, SLC35B2, LIN54, CCDC43, PGPEP1, PAXIP1, LARP4, ABT1, SMARCA5, CD2BP2, CEP68,
PRP4K, PEX1, OGFR, HNRNPA0, SRD5A3, CCDC137, SIVA1, TAF12, STRA13, H2BC3, PPIAL4D, SP3, CDC25B, COP1, WBP1L, UBE4B, TRIT1, UBE2S, TAF1A, CCDC144NL, BRAP, USP17L12, ARF6, UCN, TADA1,
RC3H1, IQCC, ADAM11, PDCL3, EAF1, PTTG1, MICALL1, RBSN, KIF20A, TAF4, INTS12, VPS54, YWHAZ, H2AC18, TMT1A, PHKG1, PDS5A, JOSD1, FCGR1BP, GGNBP2, USH1G, SPAG5, VCPIP1, FOXK1, LEO1,
USP17L5, SP2, EXOC6B, DOCK10, RHEB, BOD1L1, GTF3C3, RHOA, GOLGA6L6, CTBP2, LCN10, GPX8, ECT2L, HS6ST1, H2BC21, OR1E2, VPS72, TAPT1, ZBTB7A, TXNDC9, ELOVL1, H2BC18, PGGT1B, PDCD6IP, BCL11B,
CDCA3, ASNS, WRAP53, KHDC4, DCAF6, ACOT12, MED24, TMEM240, UBALD1, POTEI, POM121, UTP6, PEF1, PPP6R2, RAC3, SNRPB2, TVP23C, SAFB, RANBP1, SGPP1, RBX1, VPS52, CEP55, LRRC57, SGCE,
WDR54, CSH2, CDK12, SNRPA, LCE1E, BRAT1, JTB, CDC42SE1, RBMS1, KRTCAP2, FBXO28, STAG1, BRD8, RPP25L, PRAMEF5, SOX10, UBE2O, CMIP, SMAGP, FBXO42, RAD1, MCRS1, PRKAR1A, SLC16A5, TIMM17A,
NCOA4, DIDO1, EIPR1, FOXM1, DET1, RBM33, NIPBL, RAB35, COG6, TEKT2, SCNM1, SPDYE1, SLBP, CCDC78, TMEM127, ARID3A, POLQ, TAF6L, ATP5MC1, TEAD1, FGFR1, TEF, TBC1D28, GTSE1, ACSL3,
XYLT2, POMP, GPHRA, CYFIP1, PI4KB, USP6, TEPSIN, H2BC15, TDP2, SLX9, NAGLU, BTAF1, SUDS3, JUN, TIPRL, CTAGE9, EGLN2, CCP110, PAQR6, CENPL, CLK2, CREBBP, FSAF1, GTF2I, TREML2,
SNAP29, CWF19L1, MOGS, CHLSN, H2AC14, ASF1B, GATAD1, DMRTA2, EED, ARPC2, GOLGA6L10, CRAMP1, LSM10, CAMLG, INO80B, GEMIN2, SOX15, EXT1, TMEM82, DHX35, LURAP1, MED23, LINC02875, DLG5, ARSA,
BRMS1, C19orf25, SREBF1
